# cytoskeletal anchor activity (GO:0008093)

Organism: Homo sapiens
Source: miEAA, GO Annotations indirect mature

microRNAs (319):
hsa-let-7a-2-3p, hsa-let-7d-5p, hsa-let-7g-3p, hsa-miR-1-3p, hsa-miR-103a-3p, hsa-miR-105-5p, hsa-miR-106a-5p, hsa-miR-106b-5p, hsa-miR-1178-3p, hsa-miR-1193, hsa-miR-1204, hsa-miR-122-5p, hsa-miR-1224-3p, hsa-miR-1224-5p, hsa-miR-1226-3p, hsa-miR-122b-5p, hsa-miR-1233-5p, hsa-miR-1236-3p, hsa-miR-124-3p, hsa-miR-1247-3p, hsa-miR-125b-2-3p, hsa-miR-1260a, hsa-miR-1260b, hsa-miR-1273h-5p, hsa-miR-1275,
hsa-miR-1277-5p, hsa-miR-128-3p, hsa-miR-129-5p, hsa-miR-1292-5p, hsa-miR-1293, hsa-miR-130b-5p, hsa-miR-134-3p, hsa-miR-136-5p, hsa-miR-139-3p, hsa-miR-142-3p, hsa-miR-149-3p, hsa-miR-149-5p, hsa-miR-155-5p, hsa-miR-17-5p, hsa-miR-184, hsa-miR-186-5p, hsa-miR-190a-3p, hsa-miR-1915-5p, hsa-miR-192-3p, hsa-miR-192-5p, hsa-miR-193a-3p, hsa-miR-193b-3p, hsa-miR-196a-5p, hsa-miR-200b-3p, hsa-miR-200c-3p,
hsa-miR-202-3p, hsa-miR-206, hsa-miR-20a-5p, hsa-miR-20b-5p, hsa-miR-211-3p, hsa-miR-215-5p, hsa-miR-216b-3p, hsa-miR-218-5p, hsa-miR-223-5p, hsa-miR-2392, hsa-miR-24-1-5p, hsa-miR-24-2-5p, hsa-miR-2681-5p, hsa-miR-26a-5p, hsa-miR-26b-3p, hsa-miR-26b-5p, hsa-miR-297, hsa-miR-29a-3p, hsa-miR-29b-3p, hsa-miR-29c-3p, hsa-miR-302a-3p, hsa-miR-302b-3p, hsa-miR-302c-3p, hsa-miR-302d-3p, hsa-miR-302e,
hsa-miR-3065-5p, hsa-miR-30a-5p, hsa-miR-30b-3p, hsa-miR-30c-1-3p, hsa-miR-30c-2-3p, hsa-miR-30c-5p, hsa-miR-3119, hsa-miR-3122, hsa-miR-3127-5p, hsa-miR-3129-3p, hsa-miR-3145-3p, hsa-miR-3152-5p, hsa-miR-3161, hsa-miR-3162-3p, hsa-miR-3165, hsa-miR-3177-5p, hsa-miR-3183, hsa-miR-3187-3p, hsa-miR-3190-5p, hsa-miR-3191-5p, hsa-miR-331-3p, hsa-miR-335-5p, hsa-miR-337-5p, hsa-miR-338-3p, hsa-miR-338-5p,
hsa-miR-34a-5p, hsa-miR-3605-5p, hsa-miR-361-5p, hsa-miR-3617-5p, hsa-miR-363-5p, hsa-miR-3652, hsa-miR-3658, hsa-miR-365a-3p, hsa-miR-365b-3p, hsa-miR-3663-3p, hsa-miR-3671, hsa-miR-3675-3p, hsa-miR-3685, hsa-miR-3689a-3p, hsa-miR-3689b-3p, hsa-miR-3689c, hsa-miR-3689d, hsa-miR-3690, hsa-miR-3714, hsa-miR-372-3p, hsa-miR-372-5p, hsa-miR-373-3p, hsa-miR-374a-3p, hsa-miR-374b-3p, hsa-miR-375-3p,
hsa-miR-376c-3p, hsa-miR-381-5p, hsa-miR-383-3p, hsa-miR-3913-5p, hsa-miR-3924, hsa-miR-3934-3p, hsa-miR-3937, hsa-miR-3940-5p, hsa-miR-3942-5p, hsa-miR-3976, hsa-miR-4254, hsa-miR-4267, hsa-miR-4270, hsa-miR-429, hsa-miR-4302, hsa-miR-4308, hsa-miR-432-3p, hsa-miR-4430, hsa-miR-4436a, hsa-miR-4438, hsa-miR-4441, hsa-miR-4457, hsa-miR-4471, hsa-miR-4483, hsa-miR-4507,
hsa-miR-450a-1-3p, hsa-miR-452-3p, hsa-miR-4524a-5p, hsa-miR-4524b-5p, hsa-miR-4525, hsa-miR-4529-5p, hsa-miR-4534, hsa-miR-4635, hsa-miR-4648, hsa-miR-4654, hsa-miR-4659a-3p, hsa-miR-4659b-3p, hsa-miR-4665-5p, hsa-miR-4680-5p, hsa-miR-4684-5p, hsa-miR-4690-5p, hsa-miR-4694-5p, hsa-miR-4700-3p, hsa-miR-4703-5p, hsa-miR-4709-3p, hsa-miR-4723-3p, hsa-miR-4723-5p, hsa-miR-4728-5p, hsa-miR-4731-5p, hsa-miR-4742-3p,
hsa-miR-4753-3p, hsa-miR-4769-5p, hsa-miR-4774-3p, hsa-miR-4778-3p, hsa-miR-4802-5p, hsa-miR-495-3p, hsa-miR-496, hsa-miR-5000-3p, hsa-miR-5010-5p, hsa-miR-5011-5p, hsa-miR-502-5p, hsa-miR-503-5p, hsa-miR-505-3p, hsa-miR-505-5p, hsa-miR-5089-5p, hsa-miR-511-3p, hsa-miR-512-3p, hsa-miR-513b-5p, hsa-miR-5197-3p, hsa-miR-519d-3p, hsa-miR-520a-3p, hsa-miR-520b-3p, hsa-miR-520c-3p, hsa-miR-520d-3p, hsa-miR-520e-3p,
hsa-miR-526b-3p, hsa-miR-532-3p, hsa-miR-548a-3p, hsa-miR-548an, hsa-miR-548ar-3p, hsa-miR-548az-3p, hsa-miR-548e-3p, hsa-miR-548f-3p, hsa-miR-548v, hsa-miR-5580-3p, hsa-miR-5582-3p, hsa-miR-5583-5p, hsa-miR-5587-3p, hsa-miR-5589-5p, hsa-miR-567, hsa-miR-5683, hsa-miR-5688, hsa-miR-5692b, hsa-miR-5692c, hsa-miR-5698, hsa-miR-574-5p, hsa-miR-587, hsa-miR-597-5p, hsa-miR-598-5p, hsa-miR-599,
hsa-miR-603, hsa-miR-6089, hsa-miR-6128, hsa-miR-613, hsa-miR-6134, hsa-miR-615-3p, hsa-miR-6165, hsa-miR-619-5p, hsa-miR-620, hsa-miR-625-5p, hsa-miR-629-5p, hsa-miR-641, hsa-miR-647, hsa-miR-648, hsa-miR-6499-3p, hsa-miR-6504-3p, hsa-miR-6506-5p, hsa-miR-6510-5p, hsa-miR-6513-5p, hsa-miR-660-3p, hsa-miR-663b, hsa-miR-6732-5p, hsa-miR-6740-3p, hsa-miR-6745, hsa-miR-6747-5p,
hsa-miR-6748-5p, hsa-miR-6751-3p, hsa-miR-6752-5p, hsa-miR-6754-5p, hsa-miR-6756-5p, hsa-miR-6758-5p, hsa-miR-6766-5p, hsa-miR-6769a-5p, hsa-miR-6769b-3p, hsa-miR-6769b-5p, hsa-miR-6778-5p, hsa-miR-6779-5p, hsa-miR-6780a-5p, hsa-miR-6785-5p, hsa-miR-6786-3p, hsa-miR-6788-5p, hsa-miR-6791-3p, hsa-miR-6796-3p, hsa-miR-6799-5p, hsa-miR-6801-3p, hsa-miR-6809-3p, hsa-miR-6810-3p, hsa-miR-6819-3p, hsa-miR-6825-5p, hsa-miR-6826-3p,
hsa-miR-6827-5p, hsa-miR-6829-3p, hsa-miR-6831-3p, hsa-miR-6836-3p, hsa-miR-6839-3p, hsa-miR-6840-5p, hsa-miR-6841-3p, hsa-miR-6842-5p, hsa-miR-6849-3p, hsa-miR-6851-5p, hsa-miR-6856-5p, hsa-miR-6867-5p, hsa-miR-6870-5p, hsa-miR-6875-3p, hsa-miR-6877-3p, hsa-miR-6879-3p, hsa-miR-6883-5p, hsa-miR-6894-5p, hsa-miR-7106-5p, hsa-miR-7108-3p, hsa-miR-7110-5p, hsa-miR-7111-5p, hsa-miR-7151-3p, hsa-miR-7159-5p, hsa-miR-7853-5p,
hsa-miR-8059, hsa-miR-8069, hsa-miR-8082, hsa-miR-8084, hsa-miR-8088, hsa-miR-8485, hsa-miR-874-5p, hsa-miR-877-3p, hsa-miR-885-5p, hsa-miR-887-5p, hsa-miR-888-5p, hsa-miR-892b, hsa-miR-93-5p, hsa-miR-942-5p, hsa-miR-944, hsa-miR-9500, hsa-miR-98-5p, hsa-miR-99a-3p, hsa-miR-99b-3p
